GO term: DNA-templated DNA replication
Species: Canis lupus familiaris
Database: Gene Ontology annotations
Description: A DNA replication process that uses parental DNA as a template for the DNA-dependent DNA polymerases that synthesize the new strands.
Identifier: GO:0006261
Synonyms: DNA-dependent DNA replication
Parent terms: is a DNA replication
Child terms with annotated genes: mitochondrial DNA replication (10); DNA replication, synthesis of primer (6); DNA replication initiation (20); DNA strand elongation involved in DNA replication (15); DNA replication termination (1); cell cycle DNA replication (21); DNA-templated DNA replication maintenance of fidelity (46)
Aspect: biological process
Evidence codes: IBA biological aspect of ancestor; IEA electronic annotation

Genes annotated directly (2):
- WDHD1 (WD repeat and HMG-box DNA binding protein 1): involved in, IEA; IBA
- POLE2 (DNA polymerase epsilon 2, accessory subunit): involved in, IEA; IBA

Genes annotated directly: involved in, IBA; IEA (13):
MCMBP, A0A8I3N264, CHRAC1, RFC4, WDR18, RFC5, HELB, WRNIP1, RFC2, POLE4, A0A8I3PSC0, RFC3, POLD4

Genes annotated directly: involved in, IEA (11):
- GINS4 (GINS complex subunit 4)
- ORC6 (origin recognition complex subunit 6)
- POLD3 (DNA polymerase delta 3, accessory subunit)
- POLE (DNA polymerase epsilon, catalytic subunit)
- POLG (DNA polymerase gamma, catalytic subunit)
- POLG2 (DNA polymerase gamma 2, accessory subunit)
- POLN (DNA polymerase nu)
- POLQ (DNA polymerase theta)
- PRIMPOL (primase and DNA directed polymerase)
- RFC1 (replication factor C subunit 1)
- TWNK (twinkle mtDNA helicase)

Further genes annotated to more specific terms (80):
- A0A8I3P6F9
- A0A8I3S3G2
- ASF1A (anti-silencing function 1A histone chaperone)
- ATAD5 (ATPase family AAA domain containing 5)
- ATRX (ATRX chromatin remodeler)
- BLM (BLM RecQ like helicase)
- BOD1L1 (biorientation of chromosomes in cell division 1 like 1)
- CDC45 (cell division cycle 45)
- CDC6 (cell division cycle 6)
- CDK9 (cyclin dependent kinase 9)
- CDT1 (chromatin licensing and DNA replication factor 1)
- CENPS (centromere protein S)
- CENPX (centromere protein X)
- DNA2 (DNA replication helicase/nuclease 2)
- DONSON (DNA replication fork stabilization factor DONSON)
- EME1 (essential meiotic structure-specific endonuclease 1)
- ETAA1 (ETAA1 activator of ATR kinase)
- EXD2 (exonuclease 3'-5' domain containing 2)
- EXO1 (exonuclease 1)
- FAM111A (FAM111 trypsin like peptidase A)
- FAM111B (FAM111 trypsin like peptidase B)
- FANCM (FA complementation group M)
- FBH1 (F-box DNA helicase 1)
- GEN1 (GEN1 Holliday junction 5' flap endonuclease)
- GINS1 (GINS complex subunit 1)
- GINS3 (GINS complex subunit 3)
- HLTF (helicase like transcription factor)
- LIG1 (DNA ligase 1)
- LIG3 (DNA ligase 3)
- MCM2 (minichromosome maintenance complex component 2)
- MCM3 (minichromosome maintenance complex component 3)
- MCM4 (minichromosome maintenance complex component 4)
- MCM5 (minichromosome maintenance complex component 5)
- MCM6 (minichromosome maintenance complex component 6)
- MCM7 (minichromosome maintenance complex component 7)
- MCM9 (minichromosome maintenance 9 homologous recombination repair factor)
- MGME1 (mitochondrial genome maintenance exonuclease 1)
- MMS22L (MMS22 like, DNA repair protein)
- MRE11 (MRE11 homolog, double strand break repair nuclease)
- MUS81 (MUS81 structure-specific endonuclease subunit)
- NOC3L (NOC3 like DNA replication regulator)
- OOEP (oocyte expressed protein)
- ORC1 (origin recognition complex subunit 1)
- ORC3 (origin recognition complex subunit 3)
- ORC4 (origin recognition complex subunit 4)
- ORC5 (origin recognition complex subunit 5)
- PARP1 (poly(ADP-ribose) polymerase 1)
- PCNA (proliferating cell nuclear antigen)
- POLA1 (DNA polymerase alpha 1, catalytic subunit)
- POLA2 (DNA polymerase alpha 2, accessory subunit)
- POLD2 (DNA polymerase delta 2, accessory subunit)
- POLE3 (DNA polymerase epsilon 3, accessory subunit)
- PRIM1 (DNA primase subunit 1)
- PRIM2 (DNA primase subunit 2)
- RAD50 (RAD50 double strand break repair protein)
- RAD51 (RAD51 recombinase)
- RAD51C (RAD51 paralog C)
- RBBP8 (RB binding protein 8, endonuclease)
- RECQL (RecQ like helicase)
- RECQL5 (RecQ like helicase 5)
- RFWD3 (ring finger and WD repeat domain 3)
- RNASEH1 (ribonuclease H1)
- RRM1 (ribonucleotide reductase catalytic subunit M1)
- RRM2B (ribonucleotide reductase regulatory TP53 inducible subunit M2B)
- RTF2 (replication termination factor 2)
- SAMHD1 (SAM and HD domain containing deoxynucleoside triphosphate triphosphohydrolase 1)
- SMARCAL1 (SWI/SNF related, matrix associated, actin dependent regulator of chromatin, subfamily a like 1)
- SSBP1 (single stranded DNA binding protein 1)
- TIMELESS (timeless circadian regulator)
- TIPIN (TIMELESS interacting protein)
- TK1 (thymidine kinase 1)
- TONSL (tonsoku like, DNA repair protein)
- TOPBP1 (DNA topoisomerase II binding protein 1)
- TRAIP (TRAF interacting protein)
- UPF1 (UPF1 RNA helicase and ATPase)
- WRN (WRN RecQ like helicase)
- XRCC3 (X-ray repair cross complementing 3)
- ZNF830 (zinc finger protein 830)
- ZPR1 (ZPR1 zinc finger)
- ZRANB3 (zinc finger RANBP2-type containing 3)
